Organism: Sus scrofa
Source: miEAA, miRBase Family precursor

microRNAs (3):
ssc-mir-34c-1, ssc-mir-34a, ssc-mir-34c-2

microRNA set: mir-34
